Organism: Homo sapiens
Source: ChEA3 tissue library, osteoblast
Content: genes co-expressed with the factor in samples of this tissue

Co-expressed genes (300):
NXNL2, TOR1AIP2, ZSWIM1, MPV17L, SFT2D2, MDM4, ZNF557, NOL9, DNM1P51, TNRC6B, ADAM32, AGO3, ALDH6A1, SPATA17, NRSN1, MAGI2, SLC1A6, CIAO2AP1, CFAP69, HMGB1P23, PLEKHA5, B4GALNT2, ZBTB3, INMT, ASPA,
ZNF264, H3C15, H3C14, PPEF2, RP11-386I23.1, DIP2C-AS1, RP11-384L8.2, RP11-320P11.1, PTPRS, H2BC15, ACAP1, PCCA, AP3B2, ELOA3P, RP11-467I20.4, H2BC7, EFCAB12, RP11-226E21.4, LHFPL5, PLLP, ERVW-1, ARHGAP15, RP11-9J18.1, CD6, SPATA6L,
ODAD1, RP11-482L11.1, GOLGA2P5, ITGB8, RP11-1J11.1, H3C10, RP11-252A24.2, MEGF11, ZNF490, SERPINA10, POU5F2, RP11-98J23.1, ZNF429, H2AC19, ANKRD30BL, FBXL20, H4C3, ZNF442, LRIG2, ZNF426, ADH4, H1-4, ZNF814, RP11-974F13.5, PLCG2,
SLC24A2, INPP5B, ZNF121, RP11-124L9.2, EIF4B, H2AC12, OTUD7B, ZNF765, GPR137C, FMO3, H2BC3, EML2, PCDHGB8P, FYB2, ERVFRD-1, RP1-34B20.21, CTB-159G17.4, KLHL24, TRAPPC3L, RC3H1, RLIMP1, PATJ, RIMBP3C, CA1, H2AC17,
H1-5, RP1-27C22.1, H4C16, FBXW7, IRGQ, H2AC11, FBXO15, H2BC6, CSPG4P12, AC005086.3, SLC25A47P1, BAZ2B, H2AC14, H2BC4, RP1-102G20.4, H4C6, RETREG3, RP11-176H8.1, DNAH7, DIPK2B, RP11-454F8.2, ANKRD20A19P, MARCKSL1P2, ZNF562, H2AC21,
H3C11, RP11-749H20.3, H4C5, STON2, SMAD2, ERBIN, KCNJ13, H3C3, RP11-277I20.2, CTD-2008O4.1, RELL1, APOL4, DELEC1, HSBP1P1, H4C4, ELOBP4, RP11-453N18.1, FCRL5, RAB37, AP002962.1, NFU1P2, TRAPPC2P2, PHF3, PIAS2, AC007327.6,
RP11-157K17.5, RP4-777G9.1, SLC22A25, MKRN5P, ZNF385C, RP11-455G16.1, CCL16, HLA-Z, CHCHD4P5, AC010240.2, SMIM5, RP11-410C4.2, AC004945.1, EYS, RPS3AP42, AP000857.2, MRPS21P7, EIF4E2P1, ABCA9, OR3D1P, RPS26P5, MTRNR2L10, AC083875.2, ZNF460, OMG,
RP11-21M7.2, AP000769.1, RP11-613M10.8, ICA1L, MTRNR2L13, ZBTB20, TRIM17, RPS2P44, MRPL37P1, AC016549.1, CCDC169, NDUFB9P1, PRR13P1, HTRA4, RTL1, PSAPL1, ACSM5, RP11-5N19.3, OFD1P17, ANKRD36BP2, RP11-3K24.3, H2BC13, INSR, ETF1P2, EML6,
RP11-201O14.1, MARK2P8, SMG1P1, SNRPGP18, APLF, CTB-20D2.1, RP11-170N16.2, RP11-2J18.1, AL358113.1, TAS2R9, CTD-2017C7.3, H4C11, H2AC4, AC093084.1, H2AC8, TMEM14EP, CEP295NL, H4C2, BMP2KL, H2AC13, MTRNR2L1, OR11A1, ZNF451, TBL1XR1, DDX18P5,
PKD2L2, SPATA31G1, PATE4, RP11-81B10.2, RP11-673D15.7, H3C2, RPL36AP48, RSU1P3, MAPK9, VNN3P, TCP11L2, HLA-DPB2, ACSM3, RP11-1023L17.2, PHB1P2, ILF2P1, TBC1D32, H2AC20, ZNF844, NOTCH2NLA, ACTR3C, TIGD1, SHOC1, RPS16P5, RP11-666A8.11,
RP11-532F6.2, RP11-430H12.2, SLC35E2A, IRAK1BP1, NIP7P3, RP11-32P22.1, RP11-16E23.4, BMS1P22, SLC25A39P1, FAM204CP, UHRF2P1, IL7, EVI2A, B3GAT1, H2BC10, TNPO1P1, LIN7C, SLC28A2, RP11-551L14.4, ZBTB25, MDM2, CDHR5, RP11-19G24.2, RP11-680G24.4, CSPG4P11,
KATNBL1P2, LCLAT1, AP004289.1, H2AC15, RP11-162A12.3, H2AC7, MTRNR2L8, ZNF808, H3C13, RBM15, KANSL1L, RP11-393I2.2, POU5F1P5, GPR22, APOBEC4, RP11-154D3.1, ZNF717, EFCAB3, ANAPC10P1, MTND4P32, AP004290.1, RP11-272L13.4, RP11-397P13.6, AC003989.4, BMS1P7

Transcription factor: ZNF8 (zinc finger protein 8)
